# TG(15:0/20:2n6/15:0)

Organism: Homo sapiens
Source: Harmonizome dataset HMDB Metabolites of Enzymes
Set type: metabolite
Association: protein-metabolite associations by manual literature curation
Measurement: association by literature curation

Genes (34):
APOA1, APOA4, APOA5, APOB, APOC3, APOE, CD36, CEL, CES1, CETP, CPT1A, CPT1B, CPT2, DGAT1, DGAT2, LIPA, LIPC, LIPE, LIPF, LIPG, LPL, MGLL, MOGAT1, MOGAT2, MOGAT3,
MTTP, P4HB, PLB1, PNLIP, PNLIPRP1, PNLIPRP2, PNPLA3, PNPLA4, SLC27A1

Link: http://www.hmdb.ca/metabolites/HMDB43453
